GO term: osteoclast fusion
Species: Mus musculus
Database: Gene Ontology annotations
Description: The plasma membrane fusion process that results in fusion of mononuclear osteoclasts to form a multinuclear osteoclast.
Identifier: GO:0072675
Parent terms: is a syncytium formation by cell-cell fusion; part of multinuclear osteoclast differentiation
Aspect: biological process
Evidence codes: IBA biological aspect of ancestor; IDA direct assay; IMP mutant phenotype; ISO sequence orthology; TAS traceable author statement

Genes annotated directly (7):
- Tcta (T cell leukemia translocation altered gene): involved in, IBA; ISO
- Cd109 (CD109 antigen): acts upstream of or within, IMP PMID:23593435
- Cd81 (CD81 antigen): involved in, IMP PMID:12796480
- Sh3pxd2a (SH3 and PX domains 2A): involved in, ISO
- Sbno2 (strawberry notch 2): acts upstream of or within, IMP PMID:23980096
- Adam8 (a disintegrin and metallopeptidase domain 8): involved in, TAS PMID:12372841
- Dcstamp (dendrocyte expressed seven transmembrane protein): acts upstream of or within, IDA PMID:23980096 | involved in, IDA PMID:16061724; IDA PMID:16937266; IMP PMID:17164993
